# Testicular_Almstrup05_138genes

Organism: Homo sapiens
Source: GeneSigDB
Tissue: Testicular
Study organism: Human
Platform: Custom cDNA Array
Source paper: PMID 15856041, FileS11

SuppFile 1. Genes found up-regulated in testicular samples with CIS (fold change). sent from the author

Genes (84):
ACSM1, ALPL, ANXA3, CCDC60, CDH1, CFI, CHST2, COL22A1, CPEB1, DDIT4L, DNAAF4, DOCK11, DPPA5, DSP, DYSF, E2F1, EFEMP1, ELOVL6, ELP2, ESRP1, ETV4, ETV5, GLDC, ITM2C, KHDC3L,
KIT, KLRG2, L1TD1, LIN28A, LRP4, LYPD6B, MNX1, MPHOSPH6, MYBL2, MYCL, MYCN, MYO5A, NANOG, NANOS3, NDFIP2, NFE2L3, NSMAF, OSBPL3, PDPN, PHLDA3, PIF1, PIM2, PLBD1, POU5F1, PRDM1,
PROCR, PUDP, RAB15, RAP1GAP2, RESF1, RNF125, SALL4, SCGB3A2, SEMA3A, SLC25A16, SLC35A2, SLC38A1, SLC43A1, SLC66A3, SLC7A3, SNX10, SOX17, SOX4, ST6GAL1, TCL1A, TCL1B, TEAD4, TENT5B, TFAP2C, TFCP2L1,
TIMELESS, TMEM51, TMF1, TRNP1, UGCG, UNG, UPP1, WDHD1, XBP1
